Organism: Homo sapiens
Source: KEA3, mentha library
Content: binding partners from mentha

Interacting proteins (87):
FARP2, SLX4, ARHGEF16, MASTL, TRAPPC13, YWHAE, NGEF, RHOJ, NIPSNAP1, GPR156, GABARAPL1, ARHGAP17, APP, IL1RAP, USP21, KBTBD7, SMG1, RAC1, RAPGEF2, CDC42, RASSF8, DUSP1, TMEM208, TJP1, MYO10,
MARK2, LLGL2, PARD6G, YWHAZ, IKBKB, AMOT, MAP1LC3B, PDGFD, BAD, MAP2K5, PRKCZ, TSC22D1, EIF4ENIF1, NACC1, FRS2, DCAF7, GAPDH, FYN, NPM1, TTR, CHUK, PARD6B, SMURF1, KIF23, VHL,
CEP135, IKBKG, FABP4, SFPQ, FGB, MAGED2, RAB4A, MAP1LC3A, PARD6A, MBP, HSP90AB1, ELAVL1, LLGL1, CDC37, SSB, KERA, GABARAP, CASP8, GABARAPL2, GAB1, SQSTM1, CDK7, ELF3, ADAP1, PDPK1,
HSP90AA1, RIPK4, SOX2, TMEM17, CD44, PNMA1, NIPSNAP2, CRX, ZNF609, PARD3, MARK4, YWHAH

Kinase: PRKCI (protein kinase C iota)
